Phenotype: small pacinian corpuscles
Species: Mus musculus
Database: Mouse Genome Informatics, Mammalian Phenotype annotations of single-gene genotypes
Description: decreased size of the rapidly adapting mechanoreceptors found in subcutaneous tissue beneath both hairy and glabrous skin which normally contain an afferent nerve fiber surrounded by a capsule with multiple concentric layers and transmit signals generated by vibrations when grasping an object
Identifier: MP:0030998
Synonyms: decreased lamellar corpuscle size; decreased lamellated corpuscle size; decreased pacinian corpuscle size; reduced lamellar corpuscle size; reduced lamellated corpuscle size; reduced pacinian corpuscle size
Parent terms: is a abnormal pacinian corpuscle morphology

Genes whose perturbation gives this phenotype (2):
- Etv1 (ets variant 1): Etv1<tm1Tmj>/Etv1<+> PMID:16493690
- Etv4 (ets variant 4): Etv4<tm1Arbr>/Etv4<tm1Arbr> PMID:16493690
